Compounds and their targets, Probes & Drugs
Organism: Homo sapiens

PD181885: AR (cellular pActivity 6.78)
Ar-V7-IN-1: AR (cellular pActivity 6.88)
ARD-1630: AR (cellular pActivity 6.9)
Androgen receptor-IN-6: AR (cellular pActivity 6.92)
PD180519: AR (cellular pActivity 6.98)
PD181853: AR (cellular pActivity 7.02)
ARD-1633: AR (cellular pActivity 7.04)
PD173352: AR (cellular pActivity 7.12)
PD181443: AR (cellular pActivity 7.13)
PD181846: AR (cellular pActivity 7.13)
ARD-1628: AR (cellular pActivity 7.14)
VPC-13566: AR (cellular pActivity 7.22)
Androgen receptor antagonist 1: AR (cellular pActivity 7.23)
PD181321: AR (cellular pActivity 7.26)
PD182991: AR (cellular pActivity 7.27)
PD181871: AR (cellular pActivity 7.28)
ARD-4051: AR (cellular pActivity 7.29)
PD180520: AR (cellular pActivity 7.36)
PD181868: AR (cellular pActivity 7.38)
PD180521: AR (cellular pActivity 7.4)
PD181624: AR (cellular pActivity 7.44)
PD179295: AR (cellular pActivity 7.52)
PD180518: AR (cellular pActivity 7.58)
ARD-1629: AR (cellular pActivity 7.6)
ARD-4050: AR (cellular pActivity 7.74)
PD181869: AR (cellular pActivity 7.77)
PD140736: AR (cellular pActivity 7.78)
PD172448: AR (cellular pActivity 7.79)
BMS-641988: AR (cellular pActivity 7.8)
PD181896: AR (cellular pActivity 7.8)
PD142756: AR (cellular pActivity 7.82)
RU-56187: AR (cellular pActivity 7.82)
PD181054: AR (cellular pActivity 7.96)
PD140738: AR (cellular pActivity 8.0)
ARD-1631: AR (cellular pActivity 8.01)
ARD-4055: AR (cellular pActivity 8.07)
PD140722: AR (cellular pActivity 8.13)
ARD-1632: AR (cellular pActivity 8.24)
ARD-1694: AR (cellular pActivity 8.24)
PD172452: AR (cellular pActivity 8.25)
